# D-ribose metabolic process

Organism: Gallus gallus
Source: Gene Ontology annotations
Aspect: biological process
Evidence codes: IBA biological aspect of ancestor; IEA electronic annotation

The chemical reactions and pathways involving D-ribose (ribo-pentose). As beta-D-ribofuranose, D-ribose forms the glycose group of all ribonucleosides, ribonucleotides and ribonucleic acids, and also of ribose phosphates, various glycosides, some coenzymes and some forms of vitamin B12.

Genes annotated directly (2):
- RBKS (ribokinase): involved in, IEA
- RPIA (ribose 5-phosphate isomerase A): involved in, IBA

Further genes annotated to more specific terms (1):
NUDT5

Identifier: GO:0006014
Synonyms: D-ribose metabolism
Parent terms: is a pentose metabolic process
Child terms with annotated genes: D-ribose catabolic process (2)
